regulation of sphingolipid biosynthetic process
Homo sapiens, Harmonizome dataset GO Biological Process Annotations 2015

Any process that modulates the rate, frequency or extent of sphingolipid biosynthesis. Sphingolipid biosynthesis is the chemical reactions and pathways resulting in the formation of sphingolipids, any of a class of lipids containing the long-chain amine diol sphingosine or a closely related base (a sphingoid). (Gene Ontology, GO_0090153)

Link: http://amigo.geneontology.org/amigo/term/GO:0090153
Set type: biological process

Genes (7):
CCN1, ORMDL1, ORMDL2, PLA2G6, PRKAA1, PRKCD, SAMD8
